# 3'-phosphoadenosine 5'-phosphosulfate transport

Organism: Xenopus tropicalis
Source: Gene Ontology annotations
Aspect: biological process
Evidence codes: IBA biological aspect of ancestor

The directed movement of 3'-phosphoadenosine 5'-phosphosulfate, a naturally occurring mixed anhydride synthesized from adenosine 5'-phosphosulfate, into, out of or within a cell, or between cells, by means of some agent such as a transporter or pore.

Genes annotated directly (1):
- slc35b2 (solute carrier family 35 member B2): involved in, IBA

Identifier: GO:0046963
Synonyms: 3'-phosphoadenosine 5'-phosphosulphate transport; adenosine 3'-phosphate 5'-phosphosulfate transport; PAPS transport
Parent terms: is a purine ribonucleotide transport; is a adenine nucleotide transport; is a sulfur compound transport
